Organism: Homo sapiens
Source: ChEA3 tissue library, brain
Content: genes co-expressed with the factor in samples of this tissue

Co-expressed genes (300):
ANP32B, RPS17, YBX1, RPS20, RPL22, RPL13, RPL10A, RPL14, RPL32, RPS23, RPL12, RPL11, RPL35, RPL36, RPS6, RPL37, RPL17, RPS8, BTF3, RPL35A, RPS13, RPL30, RPL13A, RPL24, RPL27,
RPS16, NACA, RPL38, SNRPF, RPS21, RPS2, RPL17-C18orf32, CTB-63M22.1, RPL37A, RANBP1, RPL31, RPS10, PCBP2, RPLP2, RPS7, ATF4, FAM110A, RP11-36C20.1, H3-3A, RPL6, RP11-621K7.1, ZNF90, LRRC75A, RPL28, RPSA,
RPS26, RP11-864N7.2, AC016739.2, RPL18, RPS4X, RPL19, NACA4P, HINT1, NOP53, GLRX5, RPL23, RPL7A, FBL, EIF4EBP1, RPS12, GATC, HMGN1, RPS18, H2AC20, EIF4A1, ERP29, RPL12P38, COX5A, LSM4, RPLP0P2,
SRSF9, AC006386.1, AC012005.1, SERBP1, SLC25A3, HNRNPAB, RP11-452G18.2, DEK, RPL36A, PABPC1, EEF1B2, PCBP1, RPL26, EIF3F, LOC102724594, TYMS, PHB2, ECI1, RPS19, RP11-691N7.6, ATP5F1AP2, AC010970.2, AC018738.2, RPL23A, PTMA,
FAU, TPT1, LMNB1, RPL4, RPS25, H2AC18, NUCLEOLIN, SNRPD1, RPS29, UBE2I, FGFBP3, RP11-314A20.1, NAP1L1, HES4, IGF2BP1, RPL36AL, RPLP1, RPS28, UBA52, RCN1, RPS5, H3C12, AC090498.1, GCSH, TKT,
RPL36A-HNRNPH2, BRI3, RP11-290O12.1, ATP5MG, SHMT2, ODC1, PRELID1, MACROH2A2, RPL41, SESN2, ATP5F1E, RPS24, TMA7, RPS15, SNRPD3, PSMA7, RPL10, RAD9A, PDCD5, RACK1, PABPN1, HMGB1P5, RPS12P5, RPS4XP22, MDK,
SMARCD1, MXD3, CFL1, C1QBP, DUT, CD24, RPL13AP3, RPS14, PRMT1, RPL27A, TCF3, EIF5AL1, COX7C, UBE2S, CENPV, CBX3, PTBP1, NDUFC2-KCTD14, CTD-2248H3.1, NME2, MARCKSL1, METRN, TMA16, RALY, NAP1L1P3,
STAB1, RBPMS2, RPL3P4, SLC25A6, RPL5, NDUFS6, H4C3, BOLA2, HNRNPM, RPL18A, NACA2, CTD-2287O16.1, RP3-476K8.4, RP11-234N17.1, ATF4P1, ATF4P2, AC107983.4, GATAD2A, EIF1, DCTPP1, H2AC17, PCNA, H2AC12, MCMDC2, HNRNPA3,
ID3, MRPL52, RPS28P7, LAPTM4B, ANP32A, HNRNPD, ANKRD19P, NOL7, GARS1, UBE2D2, SELENOH, TOMM6, AGBL5, MRPL11, RPL5P29, LSM6, RPS27, CHCHD1, TMEM200B, CDT1, TXNL4A, EIF3H, GADD45GIP1, H1-2, CBX1,
PIGL, AC079834.1, UQCRH, HNRNPUL1, SNRPB, CCDC34, RAN, YBX3, ELAVL1, IMP3, RBM3, PRICKLE4, ANAPC11, MZT2B, ATP5MC3, DEFA9P, RP11-302I18.1, SERF2, PHYKPL, TOMM7, TRIM71, RPLP0, H1-3, NR2F2, IRX2,
EIF3CL, YIPF2, SUMO2, PPP1R14B, PGP, HES5, GCC1, SNRPC, H1-4, GYPC, PHKBP2, RP11-448N3.1, FUS, NDUFA5P8, NSA2, AC068831.11, MIF, SAP18, RPL12P13, KRTAP12-1, CIMIP2A, ZNF423, RP11-229A12.2, RNF122, SF3A1,
RWDD1, NDUFB4P9, HOXB2, OR7E108P, AC062016.3, PDAP1, TOMM5, TRBV4-1, AC000089.3, RP11-560O20.1, CD1B, RP11-364L4.1, MEX3A, TXNDC17, RNF7, SUMO2P13, TIMM10, P2RX5-TAX1BP3, PARP1, STK40, UXT, H2AC11, RP11-254G11.1, RPL12P27, RPS9

Transcription factor: CEBPG (CCAAT enhancer binding protein gamma)
